Organism: Macaca mulatta
Source: Gene Ontology annotations
Aspect: biological process
Further genes annotated only to more specific terms: 613
Evidence codes: IEA electronic annotation

Genes annotated directly: involved in, IEA (14):
ADCY3, AGER, ATM, ICAM1, IGF1R, INPP5K, INS, KAT5, P2RY6, PARK7, PARP1, TNFAIP3, TRAF6, TRPA1

GO term: cellular response to oxygen-containing compound
Any process that results in a change in state or activity of a cell (in terms of movement, secretion, enzyme production, gene expression, etc.) as a result of an oxygen-containing compound stimulus.
Identifier: GO:1901701
Synonyms: cellular response to oxygen molecular entity
Parent terms: is a cellular response to chemical stimulus; is a response to oxygen-containing compound
Child terms with annotated genes: cellular response to reactive oxygen species (71); cellular response to sterol (12); cellular response to methionine (4); cellular response to lipopolysaccharide (100); cellular response to lipoteichoic acid (3); cellular response to peptidoglycan (3); cellular response to muramyl dipeptide (10); cellular response to folic acid (2); cellular response to L-leucine (10); cellular response to carbon dioxide (2); cellular response to retinoic acid (27); cellular response to vitamin D (6); cellular response to cocaine (4); cellular response to ATP (6); cellular response to cAMP (29); cellular response to cGMP (6); cellular response to carbohydrate stimulus (33); cellular response to ether (3); cellular response to peptide hormone stimulus (157); cellular response to estradiol stimulus (21); cellular response to fatty acid (16); cellular response to triglyceride (1); cellular response to hydroperoxide (5); cellular response to water stimulus (3); cellular response to heparin (2); cellular response to catecholamine stimulus (34); cellular response to sodium dodecyl sulfate (1); cellular response to actinomycin D (1); cellular response to dithiothreitol (1); cellular response to cytochalasin B (1); cellular response to glutathione (1); cellular response to alcohol (45); cellular response to aldehyde (14); cellular response to ketone (41); cellular response to bile acid (4); cellular response to L-arginine (2); cellular response to arsenite(3-) (1); cellular response to arsenite ion (3); cellular response to serotonin (1); cellular response to tetrahydrofolate (1); cellular response to glycoprotein (3); cellular response to amyloid-beta (27); cellular response to bleomycin (2); cellular response to acetylcholine (39); cellular response to flavonoid (1); cellular response to pyrimidine ribonucleotide (1)
